Phenotype: Multinodular goiter
Species: Homo sapiens
Database: Human Phenotype Ontology gene annotations
Description: Enlargement of the thyroid gland related to multiple nodules in the thyroid gland.
Identifier: HP:0005987
Synonyms: Multinodular goitre
Parent terms: is a Nodular goiter

Genes with this phenotype in their diseases (10):
- KEAP1 (kelch like ECH associated protein 1): Familial multinodular goiter (ORPHA:276399, obligate)
- GPR101 (G protein-coupled receptor 101): Acromegaly (ORPHA:963, frequent)
- TG (thyroglobulin): thyroid dyshormonogenesis 3 (OMIM:274700, 2/2)
- DICER1 (dicer 1, ribonuclease III): Embryonal Rhabdomyosarcoma 2 (OMIM:180295); Familial multinodular goiter (ORPHA:276399, obligate)
- MAD1L1 (mitotic arrest deficient 1 like 1): mosaic variegated aneuploidy syndrome 7 with inflammation and tumor predisposition (OMIM:620189, 1/1)
- NKX2-1 (NK2 homeobox 1): Thyroid Carcinoma, Nonmedullary 1 (OMIM:188550)
- GeneID:136932118: congenital nongoitrous hypothyroidism 3 (OMIM:609893, 3/13)
- SASH1 (SAM and SH3 domain containing 1): pigmentation defects-palmoplantar keratoderma-skin carcinoma syndrome (OMIM:618373, 1/2)
- ALMS1 (ALMS1 centrosome and basal body associated protein): Alstrom syndrome (OMIM:203800)
- AIP (AHR interacting HSP90 co-chaperone): Acromegaly (ORPHA:963, frequent)
